Organism: Candida tropicalis MYA-3404
Source: Gene Ontology annotations
Aspect: biological process
Evidence codes: IEA electronic annotation

Genes annotated directly (1):
- RAM1 (protein farnesyltransferase): acts upstream of or within, IEA

GO term: regulation of cell population proliferation
Any process that modulates the frequency, rate or extent of cell proliferation.
Identifier: GO:0042127
Parent terms: is a regulation of cellular process
Regulates: regulates cell population proliferation
